mmu-miR-743b-3p
Mus musculus, DIANA-TarBase v9

Targets supported by HITS-CLIP (3):
Rnf167 Eprs1 Raph1
